# extrinsic

Organism: Homo sapiens
Source: Harmonizome dataset GeneRIF Biological Term Annotations
Set type: biological term
Association: gene-biological term associations from literature-supported statements describing functions of genes
Measurement: association by literature curation

Genes (98):
ABCB1, ABCG2, AGTR2, AHR, APEX1, APOH, BAG6, BBC3, BCL2L11, BIRC6, BIRC7, CALB1, CALCA, CASP3, CASP8, CAV1, CCL11, CCL17, CCL18, CCL2, CCL22, CCN2, CDKN1A, CFLAR, CXCL10,
DDIT3, DISC1, EEF2K, F10, F2, F3, FAS, FASLG, FLG, FOXO1, FOXO3, GPC4, GSN, HFE, HGF, HIP1, HIPK2, HSD11B2, HSPA5, HSPB2, IAPP, IFNA2, IFNL1, IFT57, IGFBP5,
IL12RB2, IL18, IL1B, IL31, ILK, IRF1, JAK2, KRAS, LEP, LHX2, MAPK8, MAPK9, MCL1, MIR106A, MMP2, NANOG, NFKB1, NR3C1, PAWR, PMAIP1, PRDM1, PRDX6, PRELID1, PROS1, PTX3,
RANBP2, RNASE3, RUNX1, RUNX1T1, SCN5A, SERPINB4, SMPD2, SQSTM1, SYK, TFPI, TIMP2, TLR6, TMBIM4, TNFRSF10B, TNFRSF1A, TNFRSF1B, TNFSF10, TP53, TP63, TRIAP1, TRPM7, USP18, ZBTB7A
